intracellular chloride ion homeostasis
Macaca mulatta, Gene Ontology annotations

A homeostatic process involved in the maintenance of a steady state level of chloride ions within a cell.

Identifier: GO:0030644
Synonyms: cellular chloride ion homeostasis
Parent terms: is a intracellular monoatomic anion homeostasis; is a chloride ion homeostasis
Aspect: biological process
Evidence codes: IEA electronic annotation

Genes annotated directly: involved in, IEA (5):
- KCNQ1 (potassium voltage-gated channel subfamily Q member 1)
- WNK4 (WNK lysine deficient protein kinase 4)
- SLC12A5 (solute carrier family 12 member 5)
- KCNE3 (potassium voltage-gated channel subfamily E regulatory subunit 3)
- STK39 (serine/threonine kinase 39)
